# UDP biosynthetic process

Organism: Caenorhabditis elegans
Source: Gene Ontology annotations
Aspect: biological process
Evidence codes: IBA biological aspect of ancestor; IDA direct assay; IEA electronic annotation

The chemical reactions and pathways resulting in the formation of UDP, uridine (5'-)diphosphate.

Genes annotated directly (3):
- F38B2.4 (Adenylate kinase isoenzyme 1): involved in, IEA
- C29F7.3 (UMP-CMP kinase 1): involved in, IDA PMID:19645718; IBA; IEA
- F40F8.1 (UMP-CMP kinase;UMP-CMP kinase 2): involved in, IDA PMID:19645718; IBA; IEA

Identifier: GO:0006225
Synonyms: UDP anabolism; UDP biosynthesis; UDP formation; UDP synthesis
Parent terms: is a pyrimidine ribonucleoside diphosphate biosynthetic process; is a pyrimidine ribonucleotide biosynthetic process; is a UDP metabolic process
